Therapeutic Target Database, literature-reported target

Drugs by highest clinical status
Investigative: AA-184 (agonist); AA-204 (agonist); AA-123 (agonist); AA-166 (agonist); ML347 (inhibitor); LDN-214117 (inhibitor); PMID23639540C13r (inhibitor); PMID23639540C13d (inhibitor); PMID23639540C13a (inhibitor)

Function: Type II receptors phosphorylate and activate type I receptors which autophosphorylate, then bind and activate SMAD transcriptional regulators. Binds to BMP7, BMP2 and, less efficiently, BMP4. Binding is weak but enhanced by the presence of type I receptors for BMPs. Mediates induction of adipogenesis by GDF6. On ligand binding, forms a receptor complex consisting of two type II and two type I transmembrane serine/threonine kinases.
EC number: EC 2.7.11.30
Class: Kinase
Synonyms: PPH1; Bone morphogenetic protein receptor type-2; Bone morphogenetic protein receptor type II; BMPR-II; BMPR-2; BMP type-2 receptor; BMP type II receptor
Gene: BMPR2
Target: Bone morphogenetic protein receptor (BMPR2)
